Organism: Sus scrofa
Source: Gene Ontology annotations
Aspect: biological process
Evidence codes: IEA electronic annotation

Genes annotated directly (1):
- TNF (tumor necrosis factor): involved in, IEA

GO term: positive regulation of blood microparticle formation
Any process that activates or increases the frequency, rate or extent of blood microparticle formation.
Identifier: GO:2000334
Synonyms: positive regulation of microparticle generation; positive regulation of microparticle release
Parent terms: is a positive regulation of developmental process; is a positive regulation of cellular component organization; is a regulation of blood microparticle formation
Regulates: positively regulates blood microparticle formation
